Organism: Homo sapiens
Source: Harmonizome dataset HMDB Metabolites of Enzymes
Set type: metabolite
Association: protein-metabolite associations by manual literature curation
Measurement: association by literature curation

Genes (34):
APOA1, APOA4, APOA5, APOB, APOC3, APOE, CD36, CEL, CES1, CETP, CPT1A, CPT1B, CPT2, DGAT1, DGAT2, LIPA, LIPC, LIPE, LIPF, LIPG, LPL, MGLL, MOGAT1, MOGAT2, MOGAT3,
MTTP, P4HB, PLB1, PNLIP, PNLIPRP1, PNLIPRP2, PNPLA3, PNPLA4, SLC27A1

Gene set: TG(14:1(9Z)/18:4(6Z,9Z,12Z,15Z)/18:4(6Z,9Z,12Z,15Z))
Link: http://www.hmdb.ca/metabolites/HMDB48293
